# PURVALANOLA

Organism: Homo sapiens
Source: DGIdb

Targets (6):
- CYP1A2 (cytochrome P450 family 1 subfamily A member 2): DTC
- CYP2C9 (cytochrome P450 family 2 subfamily C member 9): DTC
- CYP3A4 (cytochrome P450 family 3 subfamily A member 4): DTC
- HIF1A (hypoxia inducible factor 1 subunit alpha): DTC
- HSD17B10 (hydroxysteroid 17-beta dehydrogenase 10): DTC
- STAT6 (signal transducer and activator of transcription 6): DTC
